Gene list: TG(22:0/20:1(11Z)/20:2n6)
Species: Homo sapiens
Database: Harmonizome dataset HMDB Metabolites of Enzymes
Link: http://www.hmdb.ca/metabolites/HMDB46543
Set type: metabolite
Association: protein-metabolite associations by manual literature curation
Measurement: association by literature curation

Genes (34):
- APOA1 (apolipoprotein A1)
- APOA4 (apolipoprotein A4)
- APOA5 (apolipoprotein A5)
- APOB (apolipoprotein B)
- APOC3 (apolipoprotein C3)
- APOE (apolipoprotein E)
- CD36 (CD36 molecule (CD36 blood group))
- CEL (carboxyl ester lipase)
- CES1 (carboxylesterase 1)
- CETP (cholesteryl ester transfer protein)
- CPT1A (carnitine palmitoyltransferase 1A)
- CPT1B (carnitine palmitoyltransferase 1B)
- CPT2 (carnitine palmitoyltransferase 2)
- DGAT1 (diacylglycerol O-acyltransferase 1)
- DGAT2 (diacylglycerol O-acyltransferase 2)
- LIPA (lipase A, lysosomal acid type)
- LIPC (lipase C, hepatic type)
- LIPE (lipase E, hormone sensitive type)
- LIPF (lipase F, gastric type)
- LIPG (lipase G, endothelial type)
- LPL (lipoprotein lipase)
- MGLL (monoglyceride lipase)
- MOGAT1 (monoacylglycerol O-acyltransferase 1)
- MOGAT2 (monoacylglycerol O-acyltransferase 2)
- MOGAT3 (monoacylglycerol O-acyltransferase 3)
- MTTP (microsomal triglyceride transfer protein)
- P4HB (prolyl 4-hydroxylase subunit beta)
- PLB1 (phospholipase B1)
- PNLIP (pancreatic lipase)
- PNLIPRP1 (pancreatic lipase related protein 1)
- PNLIPRP2 (pancreatic lipase related protein 2 (gene/pseudogene))
- PNPLA3 (patatin like domain 3, 1-acylglycerol-3-phosphate O-acyltransferase)
- PNPLA4 (patatin like domain 4, phospholipase and triacylglycerol lipase)
- SLC27A1 (solute carrier family 27 member 1)
